Organism: Homo sapiens
Source: ChEA3 tissue library, muscle
Content: genes co-expressed with the factor in samples of this tissue

Co-expressed genes (300):
LRRC57, ZBTB8B, CA5A, TSPAN10, TSLIG3C, SLC35E3, ZNF101, ZNF506, FAM221A, ZNF793, ZNF665, CYP4F8, ZNF713, ZNF347, GPALPP1, NPFFR1, NANOG, FAM227A, ZNF26, SPN, RP5-1000K24.2, MRPS17P1, OR7D2, SH2D3A, RP11-307A17.2,
C2orf81, ZNF674, KIR3DX1, SLC13A5, RP11-111M22.2, SLC27A5, DISP2, ACBD7, EFCAB11, ZNF430, HINFP, MPLKIP, NIBAN3, TCF23, PPP5D1P, LYPD5, MARVELD3, SSTR2, MTCO1P25, ALG11, AC073065.3, SAG, KIF6, BCAS4, ZNF891,
CCR4, SACK1F, LINC02898, PEX26, DNAAF1, MORN3, ZNF382, ZNF716, HELB, HERC2P8, HERC2P5, IDO2, ADAMTSL3, USP8, ZNF562, METTL2B, LY9, SLFN12L, CREG2, CHST6, WHAMMP3, CTB-134H23.3, CCDC30, LRRC74B, ZNF527,
NWD1, ZNF829, GFI1B, ZKSCAN3, ZNF426, ZNF493, NCMAP, CCL22, SLC26A8, TMEM192, PLPP2, CAPS, RASEF, PYHIN1, CRYBB2P1, GPR82, RNFT2, PCDH11X, WDR31, SPIRE2, SLC19A4P, OLA1P2, HCAR1, CDKL5, SFT2D2,
YWHAQP5, CFAP221, ZNF70, ZNF200, SPINK9, EYS, RP11-809N15.3, GYG2P1, AC110926.4, TCAF2, CFAP97D1, RILPL2, MYT1L, IKZF3, FAM228B, SPATA6L, ZNF8, RP11-586D19.1, NOPCHAP1, PAAF1, ZNF431, STK3, RPS6KA5, MCF2L2, PLEKHD1,
RPAP2, ADGRF1, CTC-281F24.3, MTO1, C15orf40, ZFP14, FRRS1L, CATSPERG, CYP27C1, ORC4, HYKK, GRM7, C12orf76, CHST12, ZC3H12D, PDE6A, ATP9B, KLRD1, CTCFL, SCIN, OLA1P3, SFXN2, RP11-10O17.1, RAD51D, PCDHA4,
ZNF675, NME7, GOSR1, UGT1A1, MYO15A, ODF2L, ZNF788P, SPEF2, GOLGA6L22, FSIP2, GALR1, RP11-47I22.4, CYP3A5, ZDHHC15, SCLY, WDPCP, MAP3K13, KIAA1328, SLC4A8, GSTO2, RP11-169L17.3, DZANK1, IL12RB1, C4BPB, PDE12,
EFCAB3, HTN3, RP11-153I24.5, INTU, MOBP, FRK, GNRHR2, SHC4, RP11-74M13.4, SPIB, TEX9, ZNF396, AC008072.1, ZNF519, CCDC122, ASB3, CLN5, MTRFR, ZNF429, CACNA1A, ITK, SLC14A2, KIAA2012, C4orf36, FAM241A,
CEP43, LCLAT1, HTRA4, ZNF483, KPNA5, ZNF445, RP11-44F14.1, SULT1B1, HAMP, CA5B, TMEM212, CCDC125, ADH4, DDX25, SEC14L6, GFOD2, CEACAM22P, CFAP74, ZNF225, WNT9B, ZNF765, ANXA13, SPP2, PDZD7, PARP15,
NANOGP1, ATXN3, FOXL2NB, ZNF766, HSD17B2, THUMPD1, LRRTM4, EPPIN, POU2AF1, CNR2, RP11-153M7.3, KYNU, AL023806.1, ZNF471, CYP1A2, GLB1L3, GABPB2, HAP1, RP11-124L9.2, RP1-76C18.1, DRAXIN, IYD, PGBD2, CCL28, NOS2P3,
BLOC1S6, PGM5P2, ZSCAN30, PCDHB1, ZNF470, ZNF670-ZNF695, INO80C, CFAP69, TYW5, CA6, HLA-DQA1, SLC6A20, MIPOL1, RP11-536C10.3, TCTN1, EIF4E, FTO, CFAP54, WHAMMP2, SCART1, ZFP82, DNAH7, C12orf60, ASTN2, MMS22L,
RP11-455G16.1, CD226, CYB5R5, SHPRH, GLIPR1L2, RDH16, TBC1D8B, KRABD5, WTIP, NLRP12, EFHC1, CCDC144CP, TPH2, PNLIPRP1, DNTTIP2, XRCC2, ZNF37A, TMEM45A, CTRC, XKR9, TRAPPC2, KIN, CCDC171, TMEM236, NTRK3

Transcription factor: ZBTB8A (zinc finger and BTB domain containing 8A)
